Disease: congenital stationary night blindness
Species: Danio rerio
Database: Alliance of Genome Resources disease annotations
Description: A hereditary night blindness that is characterized by hemeralopia with a moderate loss of visual acuity and caused by defective photoreceptor-to-bipolar cell signaling with common ERG findings of reduced or absent b-waves and generally normal a-waves.
Identifier: DOID:0050534
Synonyms: congenital essential nyctalopia; congenital stationary night blindness, type 1; hemeralopia-myopia
Parent terms: is a physical disorder; is a myopia; is a hereditary night blindness
Child terms with annotated genes: Oguchi disease-1 (2); Oguchi disease-2 (1); congenital stationary night blindness 1G (1); congenital stationary night blindness autosomal dominant 3 (1); congenital stationary night blindness autosomal dominant 1 (3); congenital stationary night blindness autosomal dominant 2 (1); congenital stationary night blindness 1F (2); congenital stationary night blindness 1B (2); congenital stationary night blindness 1H (2); congenital stationary night blindness 1C (2); congenital stationary night blindness 1D (1); congenital stationary night blindness 1E (1); congenital stationary night blindness 1A (1); congenital stationary night blindness 2A (2)
Evidence codes: IEA electronic annotation; TAS traceable author statement

Associated genes (8):
- cabp4 (calcium binding protein 4): implicated via orthology, IEA based on CABP4 (Hsa)
- trpm1a (transient receptor potential cation channel, subfamily M, member 1a): implicated via orthology, IEA based on TRPM1 (Hsa)
- nyx (nyctalopin): implicated, TAS PMID:17004930
- gucy2d (guanylate cyclase 2D, retinal): implicated via orthology, IEA based on GUCY2D (Hsa)
- cacna1fb (calcium voltage-gated channel subunit alpha1 Fb): implicated via orthology, IEA based on CACNA1F (Hsa), Cacna1f (Rno)
- trpm1b (transient receptor potential cation channel, subfamily M, member 1b): implicated via orthology, IEA based on TRPM1 (Hsa)
- gucy2f (guanylate cyclase 2F, retinal): implicated via orthology, IEA based on GUCY2D (Hsa)
- cacna1fa (calcium voltage-gated channel subunit alpha1 Fa): implicated, TAS (s315) PMID:24419318; TAS (s129) PMID:24419318 | implicated via orthology, IEA based on CACNA1F (Hsa)

Further genes annotated to more specific terms (16):
- exorh (extra-ocular rhodopsin)
- gnat1 (G protein subunit alpha transducin 1)
- gnb3a (G protein subunit beta 3a)
- gnb3b (G protein subunit beta 3b)
- gpr179 (G protein-coupled receptor 179)
- grk1a (G protein-coupled receptor kinase 1 a)
- grm6a (glutamate metabotropic receptor 6a)
- grm6b (glutamate metabotropic receptor 6b)
- lrit3a (info leucine-rich repeat, immunoglobulin-like and transmembrane domains 3a)
- lrit3b (leucine-rich repeat, immunoglobulin-like and transmembrane domains 3b)
- pde6b (phosphodiesterase 6B, cGMP-specific, rod, beta)
- rho (rhodopsin)
- rhol (rhodopsin, like)
- saga (S-antigen; retina and pineal gland (arrestin) a)
- sagb (S-antigen; retina and pineal gland (arrestin) b)
- slc24a1 (solute carrier family 24 member 1)
